Nkx3-2 (NK3 homeobox 2)
Mus musculus, DoRothEA, low-confidence levels D and E

Confidence scale: A (highest, curated) to E (lowest, predicted from motifs or co-expression)

Confidence E, positive mode of regulation (807):
Sox14, Psmf1, Efcab14, Bivm, Hand2, Slmap, Osgin1, Epb41l1, Sgsm1, Ifna16, Gpbp1, Unc5cl, Timd4, Celf1, Trp53bp1, Defb26, Lpin1, Prdm14, Magi3, Gpr171, Ptk2, Ces4a, Zfp239, P2rx7, Tenm1,
Mpped1, Mab21l2, Ackr4, Or2ak6, Tmem18, Spin2d, Prpsap2, P2ry14, Prkar1a, Or7e173, Inmt, Ebag9, Gnas, Chrm2, Iqcj, Pnpo, Or2a56, Plp1, Wdfy4, Micu1, Stim1, Slc6a11, Krtap3-1, Trim50, Hspa13,
Wfdc2, Ifna14, Dctn4, Schip1, Opalin, Ifna4, Myot, Sppl2c, Cpxm2, Plcb4, Rabgap1, Or7e177, Stard13, Omg, Ccl11, Csmd3, Whrn, Masp1, Mapkap1, Acsm1, Cnot10, Pdzd4, Pum1, Dpt, Rnf17,
Mrps5, S100pbp, Ahnak2, Nubpl, Cep135, Nudcd1, Hikeshi, Psd, Dnajc24, Hoxb8, Arhgap22, Elp1, Tex15, Ptgfrn, Kalrn, Acacb, Or2a54, Gnai1, Sucnr1, Uprt, Or7e176, Cpeb3, Plpp7, Adamtsl3, Dazap2,
Lrp1b, Cyp3a44, Ogfod1, Phip, Usp11, Slc35a1, Creb5, Plaur, Cyp3a57, Spin2g, Aqp11, Ezr, Or10a2, Numa1, Tfg, Gmnn, Dnmt3b, Tmem14a, Ifna9, Impg2, Rbm41, Uba6, Rbak, Actr8, Tcf12,
Bclaf3, Zfp655, Daam1, Or5k1, Nfia, Tax1bp3, C7, Tsnaxip1, Xirp1, Klhl3, Dhh, Ifna6, Pik3cb, Dock9, Fxyd6, Nudt16l1, Uhrf1, Atp13a3, Cntn3, Naaladl2, Nkx2-3, Penk, Hipk1, Dnajc21, Grik5,
Ssty2, Ifna5, Mettl25, Cplane1, Utp14b, B3galt5, Iqschfp, Or51f1d, Entrep1, Nsd1, Mcrip1, Pgm3, Add3, Ewsr1, Smad1, Fus, Brip1, Zfhx4, Kifbp, Cwf19l2, Lamp5, Hbb-y, Cpeb1, Osbpl10, Nup42,
Gcfc2, Spaca5, Auts2, Cntnap4, Gcat, Map3k19, Npr1, Sort1, Magi2, Bltp1, Rassf3, Syne2, Cdr2l, Synrg, Sh2d4b, Abi2, Otud7b, Ubqln1, Pir, Slitrk5, Pgam1, Cyria, Gkap1, Tada1, Zc3h14,
Mrps25, Ttc8, Ifna1, Elmo2, Plekho1, Uqcrc2, Itgb6, Samd14, Col4a5, Sybu, Cadm2, Atf6b, Copa, Kif20b, Cln8, Ap2b1, Anxa2, Atp1b2, Or51f1, Mkrn1, Noxo1, Or10x4, Tnfsf15, Fam228a, Foxd4,
Parpbp, Comp, Csn3, Smg1, Smurf2, Gpr107, Krabd3, Cyp3a11, Oc90, Spart, Fry, Cyp3a13, Fhl1, Nrde2, Hint1, Irak4, Pars2, Ccdc138, Xlr5a, Maskbp3, Trim16, Septin10, Piwil4, Uchl5, Abcf1,
Nxph3, Pex5, Arhgap42, Myo9a, Pcdha4, Hmgcs1, Myo1e, Ncoa6, Fryl, Pml, Cpe, Rnf138rt1, Skp1, Pof1b, Grm7, Tnn, Trim3, Slc5a8, Hif1a, Col4a6, Adar, Gamt, Rptn, Amph, Ints3,
Evl, Prm3, Nfasc, Zfp384, Sobp, Ifit3, Cfap69, Tmem184c, Spata7, Nae1, Zbtb18, Pcdhga6, Ercc5, Prr9, Zdhhc17, Lipc, Mospd2, Dkk2, Cage1, Scrg1, Shtn1, Vapb, Pbx3, Dcaf13, Dtx3,
Dnmt3c, St3gal5, Ercc6, Hectd4, Ifna11, Xlr5b, Stxbp5, Crkl, Clvs2, Cyp3a25, Styxl1, Ivns1abp, Pacrg, Baz2a, Mep1b, Zc3h15, Fntb, Exosc9, Rps9, Ociad2, Arhgef25, Fmn1, Sytl5, Adgrl2, Hhla1,
Alms1, Tmprss3, Or2ak5, Dsc3, H2bc18, Hesx1, Or7e175, Cdk6, Mpp7, Or10h5, Semg1, Elovl5, Ylpm1, Ak9, Vgll2, Ankhd1, Zfp334, Pik3c2a, Zw10, Svs3b, Mog, Wfikkn2, Slc25a15, Slco1c1, Dhrs2,
Haus3, Nr1h3, Spem1, Tnxb, Slc37a4, Osbpl1a, Tph2, Prl, Awat1, Slc5a10, Eif4g3, Rxfp4, Zzef1, Wdr59, Frem2, Crnn, Or2a14, Cfap68, Rcc2, Scaper, Gng5, Ahcyl1, Zmym3, Tmem225, Calcoco1,
P4ha1, Or2ak4, Cyp3a41b, Dgkd, Ifna2, Rasl11b, Nova1, Nup37, Txk, Zfp341, Itpkb, Ifi27, Pth, Dhx15, Tfap2d, Eml5, Klhl2, Lca5, Mtnr1a, Slc8a3, Ermap, Megf6, 1700016H13Rik, Sanbr, Diaph1,
Slc6a2, Ifna7, Cmtm1, Arfgef1, Map2k7, Olfr403, Tnfrsf8, Irx3, Capn7, Jazf1, Rab23, Shoc2, Slc4a1ap, Pnma1, Ap3m2, Ift74, Ikzf2, Phkg1, Or5k1b, C1qtnf9, Dlg2, Vgll4, Mtarc2, Hvcn1, Zbtb37,
Fut4, Parvg, Mpv17, Acvr2b, Phox2b, Kcnip2, 4930447C04Rik, Gng2, Fam111a, Nid1, Ano3, D630003M21Rik, Ube2e1, Prpf3, Msantd3, Haus8, Ankdd1a, Gjc1, Hfm1, Bzw2, Pprc1, Klhl12, Cdhr1, Arhgap12, Veph1,
Or2ak7, Lsm4, Ralgapb, Bbs9, Akap13, Frmd4b, Unc5d, Zbtb40, Mbnl3, Ptk2b, Higd1b, Gjc2, Svep1, Spata13, Rmnd1, Slc5a7, Ints6, Mlxipl, Lhx9, Exoc3l4, Shroom4, Tmem243, Hs3st4, Mfsd6, Nrk,
Bspry, Iapp, Dock4, Stip1, Kank1, Slc25a53, Snap91, Mpdz, Pcmtd1, Bod1l, Zbtb38, Wdr35, Rpl23, Mmd2, Cracd, Supt20, Dennd1b, Dsc1, Or2w1, Adrb3, Or4a47, Nek10, Psme4, Mgat3, Pou3f4,
Zfp365, Fam170b, Ubxn10, Czib, Hnrnpl, Cdon, Tmem240, Rnf138, Ikzf1, Cnnm1, Tm4sf4, Ppfia1, Or5v1b, Rpn2, Or5v1, Tshr, Fastkd3, Enox2, Gdnf, Paqr6, 4933427D14Rik, Eci1, Cyp19a1, Plcg2, Gimap8,
Ap2a1, Or1s2, Pdgfra, Ncald, Mier3, Heatr6, Hyou1, Kin, Mlh1, Ifnab, Myocd, Lrp8, Pbrm1, Adamts20, Ccnb1ip1, Ano1, Ajap1, Lsm12, Uxs1, Tnrc6b, Zfpl1, Colgalt2, Ppfibp1, Vezf1, Ttc7,
Saxo1, Cfap44, Brwd3, Cabcoco1, Taok3, Zfp78, Sh3d19, Herc2, Pus7l, Ppp1r12b, Taf1b, Ngb, Map7d1, Sacs, Cenpq, Or10a5, Zhx3, Mat2b, Tmem61, Mitf, Mrps18c, Fggy, Srxn1, Il6st, Mtrr,
Kansl1, Kctd3, Cyp3a59, Appbp2, Sh3bp4, Cyp3a16, Trpv6, Mylk3, Serpinb2, Kif15, Myl6b, Fndc5, Rab3il1, Iqch, Klhl23, Tnfaip2, Fign, Plaa, Lrat, Tcf7l1, Insm2, Or7e174, Poln, Pabir3, Cyp3a41a,
Sdha, Olfr43, Cdkl5, Mtbp, Drgx, Btbd17, Parp6, Adam32, Mgat1, Dnaja3, H2ac1, Nr2f1, Gdf6, Gabrd, Itfg1, Tdrd1, Rhot1, Gon4l, Kcnj1, Cldn6, Nceh1, Bcas1, Wdr1, Tmod1, Uhrf2,
Arhgap19, Dspp, Nr3c1, Mrps30, Cys1, Hps6, Mrps28, Vwa3a, Ptcd3, Trim72, Trim35, Thrb, Svs3a, Zfp182, Or1q1, Hp1bp3, Spa17, Ttc28, Depdc1a, Mtpap, Zfx, Dcaf8, Or4x5, Rab27a, Col12a1,
Ttn, Cfap61, Csad, Ubr2, Rdh5, Or6s1, Casp12, Xlr5c, Ube2d3, Fbxl2, Dars2, Srsf3, Lrrc30, Epm2aip1, Sec23ip, Wdr31, Disp3, Snx12, Dhcr24, Ramac, Cimip6, Nrbp2, Trpc6, Map4k4, Ninl,
Eif4e3, Cyp4b1, Chlsn, Ldb2, Adgrb3, Pcid2, Rnf111, Rps6ka3, Rfc5, Tcf21, Add1, Fndc7, Inppl1, Sfrp2, Maged1, Ahi1, Srcin1, Shkbp1, Spin2f, Bco1, Or10h1b, Gse1, Ssty1, Utp14a, Ppil1,
Cmtr1, Plppr5, Clec9a, Etv5, Dmd, Neb, Ocln, Atp9a, Fcho2, Emp1, Med17, Plekhb1, Kcna1, Or13c9, Fcgr4, Nop9, Gmds, Nabp1, Cacna2d4, Tspan11, Zfp551, Sftpd, Or2w1b, Pcdha11, Cacna1c,
Ifit3b, Pou2f1, Slc9b1, Tiparp, Khdrbs1, Mbd3, Tac1, Atg2a, Drc12, Ifna13, Zbtb22, Spin2e, Ifna15, Tent5c, Lmo3, Vrk1, Zc3h12c, Tmco4, Trak1, Srp68, Dzip1l, Meis2, Ccdc82, Clptm1, Macir,
Adgrg7, Syt2, Ankrd13c, Zfy2, Lnx1, Csgalnact1, Vav3, Alkbh4, Ctsf, 2700049A03Rik, Or51f1e, Letm1, Tln2, Rims1, I830077J02Rik, Csrnp1, Drc8, Churc1, Son, Or10x1, Tgfb2, Ctxn1, Por, Gyg1, Dnajb4,
6430571L13Rik, Pparg, Creg2, Scara5, Astn1, Itsn1, Polr2c, Or10h1, Zfy1, Sorbs1, Dsg3, Lrif1, Foxr2, Txnl4b, Pakap, Pdzrn4, Washc4, Vsnl1, Aurka, Gtf3a, Ctbs, Lmo2, Tcf23, Aida, Slc26a7,
Awat2, Mns1, Ifna12, Slc16a10, Cntln, Ly6h, S100b
